nerve growth factor signaling pathway
Danio rerio, Gene Ontology annotations

The series of molecular signals initiated by nerve growth factor (NGF) binding to its receptor on the surface of a target cell, and ending with the regulation of a downstream cellular process, e.g. transcription.

Identifier: GO:0038180
Synonyms: nerve growth factor signalling pathway; NGF signaling pathway
Parent terms: is a neurotrophin signaling pathway; part of cellular response to nerve growth factor stimulus
Aspect: biological process
Evidence codes: IBA biological aspect of ancestor

Genes annotated directly: involved in, IBA (8):
ntrk1 ngfa ngfb shoc2 kidins220b ntf3 ntf4 kidins220a
